Organism: Homo sapiens
Source: DGIdb

Targets (4):
- JAK2 (Janus kinase 2): JAX-CKB
- PIM1 (Pim-1 proto-oncogene, serine/threonine kinase): inhibitor; GuideToPharmacology
- PIM2 (Pim-2 proto-oncogene, serine/threonine kinase): inhibitor; GuideToPharmacology, TTD
- PIM3 (Pim-3 proto-oncogene, serine/threonine kinase): inhibitor; GuideToPharmacology

Compound: AZD1208
